Organism: Danio rerio
Source: ZFIN single-gene phenotypes, by affected structure or process
Aspect: biological process

Genes whose perturbation gives this phenotype (6):
- c1ql4l (complement component 1, q subcomponent-like 4 like): (disrupted) WT + MO1-c1ql4l ZDB-PUB-080610-2
- dram1 (DNA damage regulated autophagy modulator 1): (disrupted) dram1<ibl53/ibl53> (AB/TL) ZDB-PUB-200426-21
- ifng1 (interferon gamma 1): (disrupted) WT + MO1-ifng1 ZDB-PUB-090929-11
- ifng1r (interferon gamma related): (disrupted) WT + MO1-ifng1r ZDB-PUB-090929-11
- myd88 (MYD88 innate immune signal transduction adaptor): (decreased efficacy) myd88<hu3568/hu3568> ZDB-PUB-240124-12
- pglyrp5 (peptidoglycan recognition protein 5): (arrested) WT + MO1-pglyrp5 ZDB-PUB-071001-9

Further genes annotated to more specific terms (1):
hsp90b1

Phenotype: defense response to bacterium
Reactions triggered in response to the presence of a bacterium that act to protect the cell or organism.
Identifier: GO:0042742
Synonyms: defence response to bacteria; defence response to bacterium; defense response to bacteria
Parent terms: is a defense response; is a response to bacterium
Child terms with annotated genes: defense response to Gram-positive bacterium (1)
